Cannabinoid receptor signaling
Homo sapiens, miEAA, miRPathDB WikiPathways mature

microRNAs (16):
- hsa-miR-892b
- hsa-miR-196b-5p
- hsa-miR-4774-3p
- hsa-miR-193a-3p
- hsa-miR-6886-3p
- hsa-miR-141-3p
- hsa-miR-143-3p
- hsa-miR-4761-5p
- hsa-miR-203a-3p
- hsa-miR-874-3p
- hsa-miR-938
- hsa-miR-106a-5p
- hsa-miR-3157-3p
- hsa-miR-550a-3p
- hsa-miR-9-3p
- hsa-miR-668-3p
